# positive regulation of early endosome to late endosome transport

Organism: Bos taurus
Source: Gene Ontology annotations
Aspect: biological process
Evidence codes: IBA biological aspect of ancestor; IEA electronic annotation

Any process that activates or increases the frequency, rate or extent of early endosome to late endosome transport.

Genes annotated directly (5):
- EZR (ezrin): involved in, IBA
- MSN (moesin): involved in, IBA; IEA
- PTPN23 (protein tyrosine phosphatase non-receptor type 23): involved in, IEA
- RAB21 (RAB21, member RAS oncogene family): involved in, IEA
- RDX (radixin): involved in, IBA

Identifier: GO:2000643
Parent terms: is a positive regulation of intracellular transport; is a regulation of early endosome to late endosome transport
Regulates: positively regulates early endosome to late endosome transport
